Organism: Mus musculus
Source: singleCellBase
Tissue: Yolk sac

Markers, PMID 33207205 (3):
Cdh5, Kdr, Pecam1

Cell type: Endothelial cells, Yolk sac
Papers: Requisite Chromatin Remodeling for Myeloid and Erythroid Lineage Differentiation from Erythromyeloid Progenitors
